# 1-Nitro-7-hydroxy-8-glutathionyl-7,8-dihydronaphthalene

Organism: Homo sapiens
Source: Harmonizome dataset HMDB Metabolites of Enzymes
Set type: metabolite
Association: protein-metabolite associations by manual literature curation
Measurement: association by literature curation

A peptide that has formula C20H24N4O9S. (Chemical Entities of Biological Interest Ontology, CHEBI_34103)

Genes (19):
GSTA1, GSTA2, GSTA3, GSTA4, GSTA5, GSTK1, GSTM1, GSTM2, GSTM3, GSTM4, GSTM5, GSTO1, GSTO2, GSTP1, GSTT1, GSTT2B, MGST1, MGST2, MGST3

Link: http://www.hmdb.ca/metabolites/HMDB60330
